# Cardiomyopathy dilated with conduction defect type 1

Organism: Homo sapiens
Source: Enrichr library Rare Diseases GeneRIF ARCHS4 Predictions
Set type: genes associated with a disease
Resource: https://www.ncbi.nlm.nih.gov/gene/about-generif

Genes (199):
ACTN1, HSPB3, NT5E, CAV1, ANXA5, HRC, AC013461.1, TUBB6, MYL4, KRT77, HHATL, CSDC2, ADPRHL1, NEK7, WDR1, SYNPO, LAMB2, SORBS2, XIRP1, OGDH, CTNNA1, DKK3, DES, GAS6, LMO7,
RHOQ, SLC12A4, CRTAP, CD151, S100A1, EFEMP2, AADACL2, LDB3, PERP, TANC1, KANK2, FHOD3, MXRA7, GPC1, ABLIM3, NIBAN2, PYGB, ATP2B4, FLNA, LTBP1, PDE1C, CAVIN1, STYXL2, MYH7, CAV2,
LGALS1, SHC1, PLN, KIF1C, MYOM1, KIRREL1, MYZAP, ITGB1, CSRP3, CD9, VCL, ATP2A2, CDC42BPB, ADCY5, RP11-415I12.2, TBX5, TTN, MFN2, PVR, MMP14, CAST, S100A16, CD63, SORBS1, CALU,
SLC25A4, SMTN, TIMP2, HEG1, HSPB7, LAMC1, PALLD, MB, GPD1L, PDLIM5, MYBPC3, MYOM2, CASQ2, BPIFC, MAP4, SERPINH1, FABP3, LAMB1, PKM, DAG1, ABLIM1, PARVA, RPS6KA2, EHD2, FBXO40,
CNOT12, FLII, KLHL31, SLC27A6, CKMT2, ADCY6, ANKRD1, ITGB5, NPTN, LMOD2, MYL3, CHRM2, ACO2, PPFIBP1, TNFRSF12A, UNC45B, TNNI3, THSD4, SNTA1, PPP1R12B, FKBP9, LAMA2, TSPAN9, CRIP2, LIMS2,
MLIP, SRPX, SRL, SPHKAP, SEC61A1, HDLBP, PXDNL, KIF13A, NPY6RP, ALPK2, PAM, MYO1C, CTNNA3, SMPX, GSN, NEBL, TOM1L2, POPDC2, RAB11FIP5, MYOF, TNNT2, SLC41A1, PKP2, SH3RF2, SYNPO2L,
TEAD1, SVIL, FHL2, MYL9, MFGE8, ACTN4, NMRK2, PLOD1, SMYD1, NKX2-5, BSG, MRAS, RYR2, CLIC5, CMYA5, CD59, NDST1, PDE4DIP, SLC4A3, RBM24, NPPA, NFE2L1, SCN5A, CAPN2, CLIC4,
MAP3K6, TNNC1, CCDC9B, PALM2AKAP2, GNG12, ZBTB47, TPM4, ITGA7, PRKACA, HADHB, MYOZ2, ACTN2, TECRL, ITGAV, ALPK3, NUCB1, RHOC, EMP1, PTTG1IP, HSPB8, JPH2, NEXN, TNS1, ADAM9
